# L-aminoadipate-semialdehyde dehydrogenase [NAD(P)+] activity

Organism: Candidozyma auris
Source: Gene Ontology annotations
Aspect: molecular function
Evidence codes: IEA electronic annotation

Catalysis of the reaction: (S)-2-amino-6-oxohexanoate + NAD(P)+ + H2O = L-2-aminoadipate + NAD(P)H + 2 H+.

Genes annotated directly (1):
- CJI97_003346: enables, IEA

Identifier: GO:0004043
Synonyms: L-aminoadipate-semialdehyde dehydrogenase activity
Parent terms: is a aldehyde dehydrogenase [NAD(P)+] activity
